# larval somatic muscle development (GO:0007526)

Organism: Drosophila melanogaster
Source: FlyEnrichr library GO Biological Process GeneRIF Predicted zscore
Set type: genes predicted for the term from their co-expression with genes already linked to it

Genes (80):
- Ace (Acetylcholine esterase)
- Ae2 (Anion exchanger 2)
- Afti (Aftiphilin)
- AGO1 (Argonaute-1)
- Als2 (Amyotrophic lateral sclerosis 2)
- anchor (anchor)
- AP-1gamma (Adaptor Protein complex 1, gamma subunit)
- aPKC (atypical protein kinase C)
- app (approximated)
- Atg1 (Autophagy-related 1)
- Atg17 (Autophagy-related 17)
- bchs (blue cheese)
- bun (bunched)
- CASK (CASK)
- CG3632 (uncharacterized protein)
- CHES-1-like (Checkpoint suppressor 1-like)
- chn (charlatan)
- Cow (Carrier of Wingless)
- Dap160 (Dynamin associated protein 160)
- DIP2 (DISCO Interacting Protein 2)
- dlg1 (discs large 1)
- east (enhanced adult sensory threshold)
- ewg (erect wing)
- eys (eyes shut)
- Fak (Focal adhesion kinase)
- fs(1)h (female sterile (1) homeotic)
- futsch (futsch)
- fwd (four wheel drive)
- g (garnet)
- Gprk2 (G protein-coupled receptor kinase 2)
- Gug (Grunge)
- Hcs (Holocarboxylase synthetase)
- HDAC4 (Histone deacetylase 4)
- inaE (inactivation no afterpotential E)
- Itpr (Inositol 1,4,5,-trisphosphate receptor)
- jvl (javelin-like)
- Kap3 (Kinesin associated protein 3)
- Lar (Leukocyte-antigen-related-like)
- Lrrk (Leucine-rich repeat kinase)
- Mbs (Myosin binding subunit)
- Mctp (Multiple C2 domain and transmembrane region protein)
- Mrtf (Myocardin-related transcription factor)
- Nf1 (Neurofibromin 1)
- norpA (no receptor potential A)
- Nrx-1 (Neurexin 1)
- Oamb (Octopamine receptor in mushroom bodies)
- par-1 (par-1)
- Pcf11 (Pcf11 cleavage and polyadenylation factor subunit)
- PDZ-GEF (PDZ domain-containing guanine nucleotide exchange factor)
- Pka-C1 (Protein kinase, cAMP-dependent, catalytic subunit 1)
- Pkn (Protein kinase N)
- Plc21C (Phospholipase C at 21C)
- Ptp4E (Protein tyrosine phosphatase 4E)
- Rbcn-3A (Rabconnectin-3A)
- rdgB (retinal degeneration B)
- RhoGAPp190 (Rho GTPase activating protein p190)
- rictor (rapamycin-insensitive companion of Tor)
- rno (rhinoceros)
- rut (rutabaga)
- S6kII (Ribosomal protein S6 kinase II)
- scrib (scribble)
- Sec16 (Secretory 16)
- Shal (Shaker cognate l)
- Sik2 (Salt-inducible kinase 2)
- Sik3 (Salt-inducible kinase 3)
- Sirt1 (Sirtuin 1)
- skd (skuld)
- Sos (Son of sevenless)
- spen (split ends)
- Synj (Synaptojanin)
- Tnks (tankyrase)
- Tusp (tusp)
- Ubr3 (Ubr3 ubiquitin ligase)
- unc-104 (uncoordinated-104)
- wdb (widerborst)
- Wdr62 (WD repeat domain 62)
- wnd (wallenda)
- Wnk (Wnk kinase)
- wrd (well-rounded)
- wts (warts)
